Gene set: nup62
Organism: Homo sapiens
Source: Harmonizome dataset GeneRIF Biological Term Annotations
Set type: biological term
Association: gene-biological term associations from literature-supported statements describing functions of genes
Measurement: association by literature curation
nucleoporin 62kDa. The nuclear pore complex is a massive structure that extends across the nuclear envelope, forming a gateway that regulates the flow of macromolecules between the nucleus and the cytoplasm. Nucleoporins are the main components of the nuclear pore complex in eukaryotic cells. The protein encoded by this gene is a member of the FG-repeat containing nucleoporins and is localized to the nuclear pore central plug. This protein associates with the importin alpha/beta complex which is involved in the import of proteins containing nuclear localization signals. Multiple transcript variants of this gene encode a single protein isoform. [provided by RefSeq, Jul 2008] (NCBI Entrez Gene Database, 23636)

Genes (5):
HIF1A, NUP153, NUP214, NUP62, NUP88
